Organism: Dictyostelium discoideum
Source: Gene Ontology annotations
Aspect: molecular function
Evidence codes: IBA biological aspect of ancestor

Genes annotated directly: enables, IBA (9):
vps52B, sec1, scfd1, vps54, DDB_G0289909, sybA, vps52C, sybB, vps52A

GO term: syntaxin binding
Binding to a syntaxin, a SNAP receptor involved in the docking of vesicles.
Identifier: GO:0019905
Parent terms: is a SNARE binding
